Organism: Rattus norvegicus
Source: Rat Genome Database disease ontology annotations
Evidence codes: ISO sequence orthology

Genes annotated directly (1):
- Cc2d1a (coiled-coil and C2 domain containing 1A): ISO from CTD; ISO from OMIM; ISO from ClinVar PMID:16033914

Disease: autosomal recessive intellectual developmental disorder 3
An autosomal recessive intellectual developmental disorder that has material basis in homozygous mutation in the CC2D1A gene on chromosome 19p13.
Identifier: DOID:0081179
Synonyms: CC2D1A-RELATED CONDITION; CC2D1A-RELATED DISORDERS; INTELLECTUAL DISABILITY, AUTOSOMAL RECESSIVE 3; mental retardation, autosomal recessive 3; MRT3
Parent terms: is a autosomal recessive intellectual developmental disorder
